# Congenital ichthyosis

Organism: Homo sapiens
Source: DisGeNET, all sources
Class: Disease or Syndrome

Score 0.3 or more (5):
TGM1, ABCA12, PNPLA1, ALOX12B, ALOXE3

Score 0.1 to 0.3 (3):
- SDR9C7 (short chain dehydrogenase/reductase family 9C member 7)
- STS (steroid sulfatase)
- ABHD5 (abhydrolase domain containing 5, lysophosphatidic acid acyltransferase)

Score below 0.1, mostly text-mined (72):
- ALDH3A2 (aldehyde dehydrogenase 3 family member A2)
- FLG (filaggrin)
- NIPAL4 (NIPA like domain containing 4)
- PNPLA2 (patatin like domain 2, triacylglycerol lipase)
- SPINK5 (serine peptidase inhibitor Kazal type 5)
- CYP4F22 (cytochrome P450 family 4 subfamily F member 22)
- VPS33B (VPS33B late endosome and lysosome associated)
- GJB2 (gap junction protein beta 2)
- ST14 (ST14 transmembrane serine protease matriptase)
- SLC27A4 (solute carrier family 27 member 4)
- CERS3 (ceramide synthase 3)
- AQP6 (aquaporin 6)
- IL17A (interleukin 17A)
- KIF22 (kinesin family member 22)
- KRT10 (keratin 10)
- LBR (lamin B receptor)
- ELOVL4 (ELOVL fatty acid elongase 4)
- SNAP29 (synaptosome associated protein 29)
- IL23A (interleukin 23 subunit alpha)
- ABCA3 (ATP binding cassette subfamily A member 3)
- AP1B1 (adaptor related protein complex 1 subunit beta 1)
- AMY2B (amylase alpha 2B)
- ABCC6 (ATP binding cassette subfamily C member 6)
- ARSA (arylsulfatase A)
- BGN (biglycan)
- AP1S1 (adaptor related protein complex 1 subunit sigma 1)
- CLDN7 (claudin 7)
- CST6 (cystatin E/M)
- CYB5A (cytochrome b5 type A)
- ACE (angiotensin I converting enzyme)
- DMD (dystrophin)
- DSP (desmoplakin)
- FLT4 (fms related receptor tyrosine kinase 4)
- FMR1 (fragile X messenger ribonucleoprotein 1)
- GATA3 (GATA binding protein 3)
- GBA1 (glucosylceramidase beta 1)
- HLA-DOA (major histocompatibility complex, class II, DO alpha)
- IFNG (interferon gamma)
- JUN (Jun proto-oncogene, AP-1 transcription factor subunit)
- ANOS1 (anosmin 1)
- KRT14 (keratin 14)
- KRT16 (keratin 16)
- LOX (lysyl oxidase)
- MX1 (MX dynamin like GTPase 1)
- SLC26A4 (solute carrier family 26 member 4)
- PLIN1 (perilipin 1)
- SULT2B1 (sulfotransferase family 2B member 1)
- SULT2A1 (sulfotransferase family 2A member 1)
- TNF (tumor necrosis factor)
- TXNRD1 (thioredoxin reductase 1)
- PUDP (pseudouridine 5'-phosphatase)
- HSD17B6 (hydroxysteroid 17-beta dehydrogenase 6)
- DGAT1 (diacylglycerol O-acyltransferase 1)
- SGPL1 (sphingosine-1-phosphate lyase 1)
- PKD2L1 (polycystin 2 like 1, transient receptor potential cation channel)
- CLDN1 (claudin 1)
- TGM5 (transglutaminase 5)
- MPDU1 (mannose-P-dolichol utilization defect 1)
- LPIN2 (lipin 2)
- EBP (EBP cholestenol delta-isomerase)
- PNPLA6 (patatin like domain 6, lysophospholipase)
- MBTPS2 (membrane bound transcription factor peptidase, site 2)
- VCX3A (variable charge X-linked 3A)
- IL36G (interleukin 36 gamma)
- NLGN4X (neuroligin 4 X-linked)
- ERVK-6 (endogenous retrovirus group K member 6, envelope)
- DMKN (dermokine)
- FITM2 (fat storage inducing transmembrane protein 2)
- CAPN12 (calpain 12)
- ASPRV1 (aspartic peptidase retroviral like 1)
- SLC27A1 (solute carrier family 27 member 1)
- ERVK-32 (endogenous retrovirus group K member 32, envelope)

UMLS: C0020758
